Organism: Homo sapiens
Source: Harmonizome dataset GO Biological Process Annotations 2015
Set type: biological process

Genes (9):
AGT DLG1 DRD1 DRD2 GDNF P2RX2 P2RX3 SSTR2 TSHZ3

Set: peristalsis
A wavelike sequence of involuntary muscular contraction and relaxation that passes along a tubelike structure, such as the intestine, impelling the contents onwards. (Gene Ontology, GO_0030432)
Link: http://amigo.geneontology.org/amigo/term/GO:0030432
